# HOXC11 (homeobox C11)

Organism: Homo sapiens
Source: ChEA3 tissue library, adipose
Content: genes co-expressed with the factor in samples of this tissue

Co-expressed genes (300):
HOXC10, ULBP1, FOXL2, TEX29, RPS2P5, HS6ST1, THY1, EHD3, PRR16, TRPV4, IL20RB, TRNP1, RPS2, FBLN1, RPS2P55, ANKRD2, ANKRD34A, TMEM171, CD99, CCDC137, SLC45A1, WNT5B, SMKR1, SNX8, LRATD1,
PRAF2, UCN, BDH2P1, METTL27, MARCHF10, MPG, MYPOP, VSTM2L, RPL29P19, GCNT1, IL36R, MEIS3, HOMER3, CLEC11A, MAP2K2, HOXA11, RCN3, TWIST2, TMEFF2, SAP30, RPLP1, CCN4, MB21D2, EIF2S2, TMEM240,
TMEM250, PTX3, TIPE3, NICOL1, TBX1, SPATC1L, DIRC1, REXO4, ZIC4, PHETA2, IKBIP, CPNE7, PCOLCE, RPL8, TSPAN5, REXO2, DNLZ, VKORC1, IL19, PDIA5, CENPS, NT5DC2, CDK2AP1, MYDGF, MEN1,
PLIN3, PRSS30P, MIF, CHST14, LRRC43, CFAP184, CAPN1, EVA1B, CCHCR1, TPBG, TAX1BP3, COLGALT1, DRAP1, KCTD17, RARG, AC112497.1, HTR1B, OXCT2P1, COPS8, TRBV5-8, RP11-302B13.1, SPRN, ARPC1B, NXN, HOXC13,
SPON2, EFEMP2, ZNF408, EMD, IRX3, SNAI2, P4HB, BAX, IFI27L2, B4GALT2, RPL22L1, ACOT7, S100A16, CHN1, RPS3AP26, STEAP1B, ADAT3, TLCD3A, S100A3, LRRC42, CSF1, TOR1A, GJA3, AC226119.4, PSG4,
USP43, MYO1D, KCNS1, PPIC, RER1, CANT1, SELENOM, ITPKA, FAM50B, SLC17A9, LTBR, ERGIC1, CCDC136, KRT8P14, CCNE1, FKBP10, GOLM1, FKBP1B, NHP2, NME2, RAB34, SDC4, GGTLC4P, WDR5, CPLANE2,
CAMK2N1, DEPDC7, ZNF444P1, A4GALT, ECM1, FKBP11, SEC13, CORO2B, SYDE1, ERCC2, DAP, PFN1, MTHFD2, LOXL1, TSPAN17, GARS1, MMP17, C8orf48, KDELR2, RECK, BEX3, HOXC6, RP11-824M15.3, LSP1P2, RELL2,
RPSA, CTU1, ZNF628, HOXC9, ANPEP, STK25P1, C11orf24, RPS2P46, JOSD2, OR10Y1P, C11orf68, RAET1K, SPACDR, HOXC5, TRAF2, COL7A1, ZNF598, ABC14-864958H18.2, AP2S1, LMAN2, CORIN, MRC2, SH3GL1, SOX12, FSCN1,
CYP19A1, PHC2, ANO4, DDOST, PPP4C, DBIL5P, ZNF296, OXCT2, SLC44A1, IRX2-DT, THOC3, DYNLT2B, FBLN5, BTBD2, PDLIM4, IGF2BP2, RNH1, ZMYND19, ZNF668, PRDM8, CTB-50L17.10, PLOD3, PHLDA2, WNT5A, SEC14L2,
PIERCE2, HCN2, GPRIN1, CARM1, CBS, TADA3, ENTR1, SLC39A13, RPL18A, ETV2, SDF4, PTBP1, TMUB1, RP11-495P10.9, DUX4L50, ENTREP3, ATP5IF1, RPL27A, OPN3, MASP1, ZNRF2P1, CHST10, DOHH, TPM4, ERFE,
SNRPB, RTL8C, PCDHGA12, TCF3, CTHRC1, CKAP4, PRELID3A, RABAC1, SHMT2, BASP1, MZT2B, TMEM121, ELOVL4, SIRT6, DNAAF5, MRPL12, SSR4, SCARF2, DNAJC12, SEC61B, PTGS1, ZNF579, SPINDOC, SLC25A6, TXNDC17,
UBE2FP1, LRRC8E, RP11-452G18.2, SLC35F2, RP11-613M5.2, RP11-216L13.17, NCS1, RP11-196G11.1, SPMAP2L, AC098614.2, CMTM1, TAF6, HSD11B1L, SUMO3, MAD2L2, U2AF2, ZNF581, SLC35A2, SF3B4, THAP10, SERPINH1, FBLL1, MTX1LP, SLC35B2, ULBP2
